GO term: positive regulation of translational initiation
Species: Mus musculus
Database: Gene Ontology annotations
Description: Any process that activates or increases the frequency, rate or extent of translational initiation.
Identifier: GO:0045948
Synonyms: up regulation of translational initiation; up-regulation of translational initiation; upregulation of translational initiation
Parent terms: is a regulation of translational initiation; is a positive regulation of translation
Regulates: positively regulates translational initiation
Child terms with annotated genes: positive regulation of translational initiation in response to stress (3); positive regulation of translational initiation by iron (2); positive regulation of cytoplasmic translational initiation (6)
Aspect: biological process
Evidence codes: IBA biological aspect of ancestor; IDA direct assay; IEA electronic annotation; IMP mutant phenotype; ISO sequence orthology; ISS sequence or structural similarity

Genes annotated directly (12):
- Boll (boule homolog, RNA binding protein): involved in, IBA; IEA; ISO
- Dazl (deleted in azoospermia-like): involved in, IDA PMID:16001084; IBA
- Ddx3x (DEAD box helicase 3, X-linked): involved in, ISS; ISO
- Dhx29 (DExH-box helicase 29): involved in, IEA
- Eif2b5 (eukaryotic translation initiation factor 2B, subunit 5 epsilon): involved in, ISS; IEA; ISO
- Habp4 (hyaluronic acid binding protein 4): involved in, ISS; IBA; ISO
- Khdrbs1 (KH domain containing, RNA binding, signal transduction associated 1): involved in, ISS; IEA; ISO
- Mtor (mechanistic target of rapamycin kinase): acts upstream of or within, ISO | involved in, IEA; ISO
- Prrc2b (proline-rich coiled-coil 2B): involved in, ISO
- Uhmk1 (U2AF homology motif (UHM) kinase 1): involved in, IMP PMID:19015237; IBA
- Ythdf1 (YTH N6-methyladenosine RNA binding protein 1): involved in, ISS; ISO
- Ythdf3 (YTH N6-methyladenosine RNA binding protein 3): involved in, ISO

Genes annotated directly: acts upstream of or within, ISO (21):
- Nprl2 (NPR2 like, GATOR1 complex subunit)
- Rptor (regulatory associated protein of MTOR, complex 1)
- Ywhag (tyrosine 3-monooxygenase/tryptophan 5-monooxygenase activation protein, gamma polypeptide)
- Ogt (O-linked N-acetylglucosamine (GlcNAc) transferase (UDP-N-acetylglucosamine:polypeptide-N-acetylglucosaminyl transferase))
- Rnf152 (ring finger protein 152)
- Wdr24 (WD repeat domain 24)
- Akt1 (Akt serine/threonine kinase 1)
- Usp4 (ubiquitin specific peptidase 4)
- Tsc2 (TSC complex subunit 2)
- Lamtor1 (late endosomal/lysosomal adaptor, MAPK and MTOR activator 1)
- Samtor (S-adenosylmethionine sensor upstream of mTORC1)
- Atxn3 (ataxin 3)
- Rheb (Ras homolog enriched in brain)
- Depdc5 (DEP domain containing 5)
- Gpr155 (G protein-coupled receptor 155)
- Rraga (Ras-related GTP binding A)
- Rragc (Ras-related GTP binding C)
- Prkaa2 (protein kinase, AMP-activated, alpha 2 catalytic subunit)
- Tbk1 (TANK-binding kinase 1)
- Prkaa1 (protein kinase, AMP-activated, alpha 1 catalytic subunit)
- Akt1s1 (AKT1 substrate 1)

Genes annotated directly: involved in, IEA; ISO (7):
- Eif2b1 (eukaryotic translation initiation factor 2B, subunit alpha)
- Eif2b2 (eukaryotic translation initiation factor 2B, subunit 2 beta)
- Eif2b3 (eukaryotic translation initiation factor 2B, subunit 3)
- Eif2b4 (eukaryotic translation initiation factor 2B, subunit 4 delta)
- Larp1 (La ribonucleoprotein 1, translational regulator)
- Rps6kb1 (ribosomal protein S6 kinase B1)
- Rps6kb2 (ribosomal protein S6 kinase B2)

Shown not to apply (3):
- Ythdf2 (YTH N6-methyladenosine RNA binding protein 2)
- Ythdf3 : involved in, IMP PMID:32943573
- Ythdf1 : involved in, IMP PMID:32943573

Further genes annotated to more specific terms (11):
- Akt2 (Akt serine/threonine kinase 2)
- Sh3bgrl (SH3-binding domain glutamic acid-rich protein like)
- Ythdf2 (YTH N6-methyladenosine RNA binding protein 2)
- Mettl3 (methyltransferase 3, N6-adenosine-methyltransferase complex catalytic subunit)
- Rxra (retinoid X receptor alpha)
- Nck1 (non-catalytic region of tyrosine kinase adaptor protein 1)
- Dnajc3 (DnaJ heat shock protein family (Hsp40) member C3)
- Eif2ak4 (eukaryotic translation initiation factor 2 alpha kinase 4)
- Ppp1r15a (protein phosphatase 1, regulatory subunit 15A)
- Pkp1 (plakophilin 1)
- Tnf (tumor necrosis factor)
